Signature: Colon_Koehler04_4genes
Species: Homo sapiens
Database: GeneSigDB
Description: Table 5. Downregulated genes differentially expressed in colorectal cancer compared with normal colon mucosa in this and other studies NGAL was identified by Birkenkamp-Demtroder et al [7] and showed extensive up-regulation in some tumours in this study (see Table 4).
Tissue: Colon
Study organism: Human
Platform: Clontech_Atlas_13K
Source paper: PMID 15307139, Table5b1

Genes (4):
- ANPEP (alanyl aminopeptidase, membrane)
- MALL (mal, T cell differentiation protein like)
- UGT2B15 (UDP glucuronosyltransferase family 2 member B15)
- UGT2B7 (UDP glucuronosyltransferase family 2 member B7)
